medulla oblongata alar plate
Mus musculus, Alliance of Genome Resources curated wild-type expression

Identifier: EMAPA:17553
Parent terms: is a hindbrain alar plate; part of medulla oblongata lateral wall
Child terms with annotated genes: medulla oblongata alar plate mantle layer (268); medulla oblongata alar plate marginal layer (25); medulla oblongata alar plate ventricular layer (129)
Aspect: anatomical structure
Further genes annotated only to more specific terms: 382

Genes expressed here (15):
- Add2 (adducin 2): (TS23, RNA in situ) PMID:21267068
- Ebf1 (early B cell factor 1): (TS20, immunohistochemistry) PMID:8756438
- Echdc2 (enoyl Coenzyme A hydratase domain containing 2): (TS23, RNA in situ) PMID:21267068
- Esrra (estrogen related receptor, alpha): (TS21, RNA in situ) PMID:9256346
- Kif1a (kinesin family member 1A): (TS23, RNA in situ) PMID:21267068
- Lypd1 (Ly6/Plaur domain containing 1): (TS23, RNA in situ) PMID:21267068
- Mtus2 (microtubule associated tumor suppressor candidate 2): (TS23, RNA in situ) PMID:21267068
- Neurog2 (neurogenin 2): (TS21, RNA in situ) PMID:20058311
- Ngfr (nerve growth factor receptor (TNFR superfamily, member 16)): (TS23, RNA in situ) PMID:21267068
- Plcd3 (phospholipase C, delta 3): (TS23, RNA in situ) PMID:21267068
- Stat3 (signal transducer and activator of transcription 3): (TS20, immunohistochemistry) PMID:15366002
- Tfap2a (transcription factor AP-2, alpha): (TS20, RNA in situ) PMID:1989904
- Tle3 (transducin-like enhancer of split 3): (TS22, RNA in situ) PMID:8645603; (TS20, RNA in situ) PMID:8645603
- Trpv4 (transient receptor potential cation channel, subfamily V, member 4): (TS20, knock-in reporter) PMID:33620083
- Usp8 (ubiquitin specific peptidase 8): (TS22, immunohistochemistry) PMID:20633544; (TS20, immunohistochemistry) PMID:20633544
